GO term: growth factor complex
Species: Mus musculus
Database: Gene Ontology annotations
Description: A protein complex that has growth factor activity.
Identifier: GO:0036454
Parent terms: is a protein-containing complex
Child terms with annotated genes: insulin-like growth factor binding protein complex (5); VEGF-A complex (1); platelet-derived growth factor complex (2)
Aspect: cellular component
Evidence codes: IEA electronic annotation; ISO sequence orthology

Genes annotated directly (2):
- Vegfb (vascular endothelial growth factor B): part of, ISO
- Vegfc (vascular endothelial growth factor C): part of, IEA; ISO

Further genes annotated to more specific terms (8):
- Igfals (insulin-like growth factor binding protein, acid labile subunit)
- Igfbp6 (insulin-like growth factor binding protein 6)
- Pdgfa (platelet derived growth factor, alpha)
- Igfbp5 (insulin-like growth factor binding protein 5)
- Igf1 (insulin-like growth factor 1)
- Pdgfb (platelet derived growth factor subunit B)
- Igfbp3 (insulin-like growth factor binding protein 3)
- Vegfa (vascular endothelial growth factor A)
